LBX2 (ladybird homeobox 2)
Homo sapiens, ChEA3 tissue library, retina

Content: genes co-expressed with the factor in samples of this tissue

Co-expressed genes (300):
RPS6KA1, TOP1MT, RHOF, CYBA, SLC8B1, RPL8, SACK1G, MOB3C, PLP2, METTL27, SLC16A5, SBNO2, PIP5KL1, HOXD9, BCAR3, FERMT1, TNFRSF10A, GNL3L, PAQR7, SFTPA1, CC2D1B, FRMD8, GALNS, ST6GALNAC4, ZNF593,
HSD17B10, CEP72, RP11-686G8.1, FLNB, GOLPH3, KIAA0930, LAMB3, PSORS1C2, SLC50A1, APEH, ARHGEF35, RELB, EEF1D, MST1R, CLPTM1L, EREG, ARMC7, SPATC1, EIF3FP1, ARHGEF34P, HELZ2, PLEK2, HOXC9, GPRC5D, AL356585.1,
AL356585.2, TRIM25, ELK1, SNX8, CITED4, PKN3, OSMR, ASLP1, CDCP1, EGFR, AL589743.1, RHOD, BAIAP2L1, ZNF587P1, HOXD8, TARS1, WNT7B, RP11-429A20.2, PRKAG2, ASIP, AHCY, WASHC5, SMOX, CCNJP2, DUXAP9,
KLHDC4, HSPE1P26, ABCC3, GRB7, NUAK2, SFTPA2, HTATIP2, ZNF217, DUXAP8, MOCOS, RP11-383F6.1, LRP5L, NOTUM, SNX9, RP11-1029F8.1, SPATA32, IRAK2, HOXD11, PAX8, TRIM11, SQSTM1, NEURL3, IER3, LOC102724560, RHBDF2,
ADCK2, PSD4, IL27RA, GDF15, ADGRG6, AC013444.1, NSUN2, ARHGEF5, TRIM7, AK3P5, AREG, CPNE8, BTF3P6, RPL12P14, RP11-1021N1.1, SLCO4A1, GCNT7, CDC42P1, AC012314.19, AC013467.1, MTHFD1L, ASL, ARHGEF16, RPS5P2, SECTM1,
LA16C-60H5.7, RP11-274J7.3, DFFA, CLIP2, VWDE, DRC10, ADGRE5, RAB19, MRPS15, ZFP64, ATP6V0E1P1, AC012066.1, RGS19, SACK1H, EXOC3, WDR45, ERFE, BLZF2P, EEF2, RPL36AP33, RP3-391O22.3, PNPLA6, MAD2L2, SPDYE17, SFN,
SLC39A1, MAF1, CGAS, PRICKLE3, H2AB3, TRIML2, NBEAP3, CTD-2522E6.4, BOP1, MTMR12, SLFNL1, PDIA4, NDUFA9P1, TEAD4, AIFM2, RP11-191L9.5, TNIP1, SPR, C11orf91, NFKB2, CARMIL1, SHC1, NUP210, RP11-182I10.2, RBPMSLP,
CBS, TP53TG5, POU5F1P5, HMGXB3, IL6, RP11-1029M24.4, CLDN1, TXLNA, RP11-164H5.1, RPL36AP41, HAVCR1, RP11-87N3.6, PARP12, RP11-687F6.4, RP11-55J15.2, MROH6, SLC38A7, PIM3, RP11-647O20.1, PTPRH, KRT18, AK2, HOXD10, MYEOV, TIMD4,
KIRREL1, MOB3A, CLUH, FP325331.1, PDHA1P1, RP11-487E1.2, S100A6, MOV10, MRPL37, TNFSF18, DENND3, NFU1P2, TYMP, TMEM63A, PDZK1IP1, MTG2, SERPIND1, RP11-365D23.4, BOLL, RARRES2P6, PLEKHM2, CPNE2, CDC25B, COX6CP1, RP11-129B9.2,
FDPSP7, TCL1B, MCTP1, AXIN1, CCDC86, ZNF335, STK10, IFITM9P, DDX31, NOB1, GSS, RP11-451F14.1, PEDS1-UBE2V1, AIMP1P2, PPARG, ANXA2R, RPS2, ABCF2, ARPC4-TTLL3, RP11-391L3.5, DMKN, ZNF860, EIF3I, RAB3D, VAT1,
ITPR3, FLCN, POLR1A, RGS17P1, TRAF2, RP11-343C2.10, ISG20, ZC3H12A, PC, POLR1E, GCN1, ERBB3, CRIP1, CORO1B, SEC13P1, MTHFD1, FBLIM1, FDX1P1, GAPDHP39, CTSA, GART, VARS1, RP4-803A2.2, ATG101, TWF2,
AC005488.11, PLD2, TM4SF19, RBCK1, PGAM1P7, ACTL11P, RP11-295B17.6, RP13-492C18.2, CTU2, PPM1M, ACP4, RP11-161H23.10, ARHGAP8, CLDN11, HMGB2P1, RP11-314N13.10, KCTD14, RP11-646D13.1, TRIP10, AKIRIN1P2, CH507-9B2.5, AMDHD2, SHMT1, CD70, NUTM2B
